Organism: Homo sapiens
Source: Enrichr library huMAP
Set type: proteins that physically interact with the named protein or belong to its complex
Resource: http://proteincomplexes.org/

Genes (17):
SNRPD1, SF3B2, WBP11, SF3A1, HNRNPM, THOC2, PRPF19, LOC102724594, DDX17, CDC73, U2SURP, SF3A3, EFTUD2, SRSF11, PRPF8, DDX5, DHX9

Gene set: KPNB1
